# Exostoses multiple type 3

Organism: Homo sapiens
Source: Enrichr library Rare Diseases AutoRIF ARCHS4 Predictions
Set type: genes associated with a disease
Resource: https://amp.pharm.mssm.edu/geneshot/

Genes (200):
ABL1, ACTN1, ACTN4, ADAM9, ADGRA2, AFAP1, AFF4, AKT1, ANGPTL2, ANKRD52, APP, ARHGAP35, ARHGEF12, ARHGEF17, ATN1, ATP2A2, ATP2B4, ATRN, BCAR1, BLTP2, BMP1, BPNT2, CALD1, CALR, CAPN2,
CAPNS1, CAVIN1, CCN1, CCN2, CCND1, CD151, CDC42BPB, CDC42EP1, CDC50A, CDH11, CHPF, CHPF2, CHST3, CKAP4, CLIC4, CLMP, CNOT12, COL12A1, COL16A1, COL1A1, COL1A2, COL4A2, COL5A1, COL5A2, COL6A1,
COL6A2, COL6A3, CREB3L1, CREB3L2, CRIM1, CTHRC1, CTIF, CTNNA1, CTNND1, CYTH3, DAB2IP, DAG1, DDR2, DKK3, DOCK1, DYNC1H1, ECE1, EFEMP2, EHD2, EIF4G1, EMILIN1, ERF, ESYT2, EVC, EXT1,
FAM168B, FBN1, FKBP10, FKBP9, FLNB, FN1, FNDC3B, FRMD6, FSTL1, GALNT10, GALNT2, GANAB, GAS6, GBF1, GIPC1, GNA11, GNB1, GNG12, GPC1, GPR107, GTF3C1, HDLBP, HEG1, HSPG2, HTRA1,
INF2, INPPL1, IRS1, ITGA2, ITGAV, ITGB1, ITGB5, JCAD, KIF13A, KIF1C, KIRREL1, LAMB1, LAMB2, LAMC1, LASP1, LIMA1, LMNA, LMO7, LOXL1, LOXL2, LRP1, LRRC59, LTBP1, LTBP2, LZTS2,
MAP4, MARVELD1, MEGF8, MGAT4B, MICAL2, MLEC, MMP14, MPRIP, MRC2, MXRA7, MXRA8, MYH9, MYO1B, MYO1C, MYO1D, MYOF, NBL1, NDST1, NFE2L1, NIBAN2, NID1, NOMO1, NOMO2, NOTCH2, NTN4,
OSMR, P4HB, PALM2AKAP2, PARVA, PCDHGB5, PDGFRB, PLCB3, PLOD1, PLOD2, PLXNA1, PLXNB2, POFUT2, PTK7, PTPRK, PTPRM, PXDN, RAB11FIP5, RAD23B, RRBP1, SASH1, SCARF2, SEC61A1, SELENON, SERPINH1, SH3BP4,
SH3PXD2A, SHC1, SLC12A4, SLC39A7, SLC4A2, SMTN, SNX33, SPARC, SPTAN1, SPTBN1, SURF4, SYDE1, TAOK2, TEAD1, TIMP2, TM9SF3, TMEM184B, TMEM63B, TPM4, TRAM2, TRIO, VASN, YAP1, ZC3H7B, ZDHHC5
